# fd59A (forkhead domain 59A)

Organism: Drosophila melanogaster
Source: TFLink, small- and large-scale evidence

Targets (3):
Sox102F, PlexA, plexA-RB
